Organism: Gallus gallus
Source: Gene Ontology annotations
Aspect: biological process
Evidence codes: IEA electronic annotation

Genes annotated directly (1):
- SYNGAP1 (synaptic Ras GTPase activating protein 1): involved in, IEA

GO term: regulation of protein activation cascade
Any process that modulates the frequency, rate or extent of protein activation cascade.
Identifier: GO:2000257
Synonyms: regulation of protein activation pathway; regulation of protein activitory cascade
Parent terms: is a regulation of protein maturation
Regulates: regulates protein activation cascade
